RNASET2-deficient cystic leukoencephalopathy
Homo sapiens, Rat Genome Database disease ontology annotations

A leukodystrophy that is characterized by non-progressive leukoencephalopathy, bilateral cysts in the anterior part of the temporal lobe, cerebral white matter anomalies and severe psychomotor impairment.

Identifier: DOID:0081007
Synonyms: Cystic Leukoencephalopathy; Cystic Leukoencephalopathy without Megalencephaly; infantile-onset RNASET2 deficient cystic leukoencephalopathy; LEUKOENCEPHALOPATHY, CYSTIC, WITHOUT MEGALENCEPHALY; RNASET2-RELATED CONDITION
Parent terms: is a autosomal recessive disease; is a leukodystrophy; is a Leukoencephalopathies; is a Cysts
Evidence codes: EXP inferred from experiment; IAGP association of genotype and phenotype

Genes annotated directly (1):
- RNASET2 (ribonuclease T2): EXP from CTD; IAGP from ClinVar; IAGP from OMIM; 3 more
